# manganese ion binding

Organism: Escherichia coli K-12
Source: Gene Ontology annotations
Aspect: molecular function
Evidence codes: IBA biological aspect of ancestor; IDA direct assay; IEA electronic annotation; IEP expression pattern; IMP mutant phenotype

Binding to a manganese ion (Mn).

Genes annotated directly (47):
- aceK (isocitrate dehydrogenase kinase/phosphatase): enables, IDA PMID:31235769
- rtcB (RNA-splicing ligase): enables, IDA PMID:21224389; IDA PMID:24218597
- leuB (3-isopropylmalate dehydrogenase): enables, IDA PMID:9003442
- glpX (fructose-1,6-bisphosphatase 2): enables, IDA PMID:10986273; IEA
- yfcE (phosphodiesterase YfcE): enables, IDA PMID:17586769
- yihX (alpha-D-glucose-1-phosphate phosphatase YihX): enables, IDA PMID:16990279
- yggF (fructose 1,6-bisphosphatase YggF): enables, IDA PMID:19073594; IEA
- umpG (broad specificity 5'(3')-nucleotidase and polyphosphatase): enables, IDA PMID:15489502
- nudC (RNA decapping hydrolase): enables, IDA PMID:7829480; IEA
- psuG (pseudouridine-5'-phosphate glycosidase): enables, IDA PMID:23066817
- melA (alpha-galactosidase): enables, IDA PMID:5329906
- maeB (malate dehydrogenase (oxaloacetate-decarboxylating) (NADP(+))): enables, IDA PMID:4385340
- mntR (DNA-binding transcriptional dual regulator MntR): enables, IEP PMID:11466284; IEP PMID:19701940
- pepQ (Xaa-Pro dipeptidase): enables, IDA PMID:25354344
- phoU (negative regulator of the pho regulon): enables, IDA PMID:24563032
- yieH (6-phosphogluconate phosphatase): enables, IDA PMID:16990279
- rnm (RNase AM): enables, IDA PMID:25871919
- sodA (superoxide dismutase (Mn)): enables, IDA PMID:9220980; IDA PMID:9548935; IEA
- ycjR (3-dehydro-D-guloside 4-epimerase): enables, IDA PMID:30742415
- dxr (1-deoxy-D-xylulose 5-phosphate reductoisomerase): enables, IDA PMID:9707569
- allE ((S)-ureidoglycine aminohydrolase): enables, IDA PMID:20038185
- adeD (adenine deaminase): enables, IDA PMID:11440125
- ubiD (3-octaprenyl-4-hydroxybenzoate decarboxylase): enables, IDA PMID:28057757
- phnP (5-phospho-alpha-D-ribosyl 1,2-cyclic phosphate phosphodiesterase): enables, IDA PMID:19366688
- dgt (dGTP triphosphohydrolase): enables, IDA PMID:2826481; IDA PMID:31019074
- gpmM (2,3-bisphosphoglycerate-independent phosphoglycerate mutase): enables, IDA PMID:10437801; IEA; IBA
- mhpD (2-hydroxypentadienoate hydratase): enables, IDA PMID:9492273; IEA
- lpxH (UDP-2,3-diacylglucosamine diphosphatase): enables, IDA PMID:29626094; IEA
- mutT (8-oxo-dGTP diphosphatase): enables, IDA PMID:8294428
- wecA (UDP-N-acetylglucosamine--undecaprenyl-phosphate N-acetylglucosaminephosphotransferase): enables, IDA PMID:17237164; IEA
- hxpA (hexitol phosphatase A): enables, IDA PMID:16990279
- yjjG (pyrimidine 5'-nucleotidase YjjG): enables, IDA PMID:16990279
- speB (agmatinase): enables, IDA PMID:10329468; IEA
- ulaG (L-ascorbate-6-phosphate lactonase): enables, IDA PMID:20359483; IEA
- allC (allantoate amidohydrolase): enables, IDA PMID:20038185; IEA
- nrdF (ribonucleoside-diphosphate reductase 2 subunit beta): enables, IDA PMID:20070127; IDA PMID:21250660
- yhdE (nucleoside triphosphate pyrophosphatase YhdE): enables, IDA PMID:28811554
- gmm (GDP-mannose mannosyl hydrolase): enables, IMP PMID:12196023; IEA
- rhaA (L-rhamnose isomerase): enables, IDA PMID:10891278; IEA
- yrfG (purine nucleotidase): enables, IDA PMID:16990279
- tktA (transketolase 1): enables, IDA PMID:7607225
- ispF (2-C-methyl-D-erythritol 2,4-cyclodiphosphate synthase): enables, IDA PMID:10694574
- hisD (histidinal/histidinol dehydrogenase): enables, IDA PMID:7042909
- tdh (threonine dehydrogenase): enables, IDA PMID:3518793; IDA PMID:6780553
- uxuA (D-mannonate dehydratase): enables, IDA PMID:22796868
- pepP (Xaa-Pro aminopeptidase): enables, IDA PMID:16229471; IMP PMID:9520390; IEA
- hemF (coproporphyrinogen III oxidase): enables, IDA PMID:12975365; IEA

Genes annotated directly: enables, IEA (12):
menD, nudL, rnhB, fucI, selO, pepB, ribB, araA, deoB, leuA, pepA, mhpE

Complexes and other annotated entities (1):
- p-aminobenzoyl-glutamate hydrolase complex: enables, IDA PMID:20190044

Identifier: GO:0030145
Synonyms: manganese binding; Mn binding
Parent terms: is a transition metal ion binding
